Organism: Aspergillus nidulans FGSC A4
Source: Gene Ontology annotations
Aspect: biological process
Evidence codes: IBA biological aspect of ancestor

Genes annotated directly: involved in, IBA (4):
- ANIA_04417 (protein ndc1)
- ANIA_01064 (protein nup57)
- ANIA_03454 (protein pom152)
- ANIA_10002

Further genes annotated to more specific terms (3):
- ANIA_00906 (karyopherin beta)
- nudG (dynein light chain nudG)
- ANIA_06738 (protein nup170)

GO term: nuclear pore organization
A process that is carried out at the cellular level which results in the assembly, arrangement of constituent parts, or disassembly of the nuclear pore.
Identifier: GO:0006999
Synonyms: nuclear pore organisation
Parent terms: is a nucleus organization; is a protein-containing complex organization
Child terms with annotated genes: nuclear pore complex assembly (3)
